# KEGG_MEDICUS_REFERENCE_INTEGRIN_ALPHA5BETA1_SIGNALING

Organism: Homo sapiens
Source: MSigDB 2026.2.Hs, KEGG MEDICUS pathways

Pathway Definition from KEGG: (FN1,FBN1,DPP,OPN,THBS,LAP) -> ITGA5+ITGB1 -> (Adaptor,FAK,Src). Integrin alpha5beta1 signaling. Pathway ID: N01980. Pathway type: Reference. Pathway class: nt06548 Integrin signaling.

Members (30):
- ITGA5 (integrin subunit alpha 5)
- FERMT3 (FERM domain containing kindlin 3)
- ITGB1 (integrin subunit beta 1)
- PARVG (parvin gamma)
- ACTN4 (actinin alpha 4)
- FBN1 (fibrillin 1)
- LIMS1 (LIM zinc finger domain containing 1)
- SRC (SRC proto-oncogene, non-receptor tyrosine kinase)
- TGFB1 (transforming growth factor beta 1)
- DSPP (dentin sialophosphoprotein)
- SPP1 (secreted phosphoprotein 1)
- THBS3 (thrombospondin 3)
- FERMT2 (FERM domain containing kindlin 2)
- ACTN1 (actinin alpha 1)
- FLNB (filamin B)
- TLN2 (talin 2)
- LIMS2 (LIM zinc finger domain containing 2)
- TLN1 (talin 1)
- PARVB (parvin beta)
- THBS2 (thrombospondin 2)
- COMP (cartilage oligomeric matrix protein)
- VCL (vinculin)
- FERMT1 (FERM domain containing kindlin 1)
- THBS1 (thrombospondin 1)
- FN1 (fibronectin 1)
- FLNA (filamin A)
- THBS4 (thrombospondin 4)
- PXN (paxillin)
- PTK2 (protein tyrosine kinase 2)
- PARVA (parvin alpha)

Exact source: N01980
